vesicle organization (GO:0016050)
Mus musculus, miEAA, GO Annotations indirect mature

microRNAs (31):
- mmu-miR-29c-3p
- mmu-miR-466l-5p
- mmu-miR-340-5p
- mmu-miR-466a-3p
- mmu-miR-466i-3p
- mmu-miR-410-3p
- mmu-miR-466e-3p
- mmu-miR-344e-3p
- mmu-miR-466n-3p
- mmu-miR-29b-3p
- mmu-miR-344d-3p
- mmu-miR-24-3p
- mmu-miR-329-3p
- mmu-miR-466d-3p
- mmu-miR-142a-5p
- mmu-miR-190a-5p
- mmu-miR-3102-5p
- mmu-miR-362-5p
- mmu-miR-297a-5p
- mmu-miR-466i-5p
- mmu-miR-324-3p
- mmu-miR-467g
- mmu-miR-669m-3p
- mmu-miR-29a-3p
- mmu-miR-297b-3p
- mmu-miR-362-3p
- mmu-miR-142a-3p
- mmu-miR-15a-5p
- mmu-miR-466d-5p
- mmu-miR-30e-5p
- mmu-miR-466k
